Stable Angina
Homo sapiens, Rat Genome Database disease ontology annotations

Persistent and reproducible chest discomfort usually precipitated by a physical exertion that dissipates upon cessation of such an activity. The symptoms are manifestations of MYOCARDIAL ISCHEMIA.

Identifier: DOID:9005269
Synonyms: Chronic Stable Angina; Chronic Stable Anginas; Stable Angina Pectori; Stable Angina Pectoris; Stable Anginas
Parent terms: is a Angina Pectoris
Evidence codes: EXP inferred from experiment; IEP expression pattern

Genes annotated directly (6):
- TNF (tumor necrosis factor): EXP from CTD PMID:20981132
- MIR126 (microRNA 126): IEP PMID:27900989
- F7 (coagulation factor VII): IEP PMID:17357481
- RBP4 (retinol binding protein 4): IEP PMID:25142320
- TLR4 (toll like receptor 4): EXP from CTD PMID:20981132
- MMP9 (matrix metallopeptidase 9): EXP from CTD PMID:20981132
